MAGMA Drugs and Diseases
Organism: Homo sapiens
Source: Enrichr
Each entry lists genes mapped to variants associated with a trait.

SLC47A1, ABCB1, CYP51A1, ALB, MLNR, CYP3A4, KCNH2 (Protein Synthesis Inhibitor)
PDGFRB, FLT1, PDGFRA, FLT3, KDR (Protein Tyrosine Kinase Inhibitor)
TGFB1, SMAD2, GSR, ENPP1, MYC, ALPG (Reducing Agent)
MTNR1B, ABCB1, MTNR1A, HTR2C, HTR2A, HTR2B (Serotonin Receptor Antagonist)
MYCN, SMO, SUFU, PTCH1, EGFR (Smoothened Receptor Antagonist)
CYP2C9, S1PR1, S1PR4, S1PR3, S1PR5 (Sphingosine 1 Phosphate Receptor Modulator)
TRPM2, NR1I2, NPY2R, TRPV5, NPY1R (Sterol Demethylase Inhibitor)
FGB, FGG, ITGA2B, ITGB3, FGA (Structural Glycoprotein Antagonist)
CYP3A4, SCN1A, CACNA1G, CACNA1I, CACNA1H (Succinimide Antiepileptic)
KCNJ10, CYP2C9, KCNJ11, G6PD, ABCC8, PPARG, SLC2A4, KCNJ1 (Sulfonylurea)
PROC, CYP2C9, SERPINC1, PROS1, MPL, F2, F5 (Thrombopoietin Receptor Agonist)
TOP2B, CSF2, TOP2A, SMN1, TOP1 (Topoisomerase Inhibitor)
GMNN, ATAD5, TUBB, CYP1A2, TUBA1A, TUBB4B, HSPB1, CYP2J2 (Tubulin Polymerization Inhibitor)
ABCB1, VKORC1, GGCX, CYP4F2, CALU, APOE (Vitamin K Antagonist)
